Relations of Homo sapiens MRE11 in MSigDB transcription factor motif sets, through Pathway Commons

MRE11 has its expression controlled by PCBP1.